# Prostaglandin Leukotriene metabolism

Organism: Homo sapiens
Source: INOH, ConsensusPathDB

Genes (23):
AKR1C3 ALOX12 ALOX15 ALOX15B ALOX5 CBR1 CBR3 CYP4F2 CYP4F3 GGT1 GGT5 GGTLC2 HPGDS LTA4H LTC4S PTGDS PTGES PTGES2 PTGIS PTGS1 PTGS2 SETD4 TBXAS1
